# WAY-238811

Organism: Homo sapiens
Source: Probes & Drugs

Targets (5):
- MAPT (microtubule associated protein tau): biochemical pActivity 4.6
- HSD17B10 (hydroxysteroid 17-beta dehydrogenase 10): biochemical pActivity 4.4
- SMN1 (survival of motor neuron 1, telomeric): biochemical pActivity 4.95
- RAB9A (RAB9A, member RAS oncogene family): biochemical pActivity 5.4
- TSHR (thyroid stimulating hormone receptor): biochemical pActivity 4.4
